Organism: Homo sapiens
Source: MSigDB 2026.2.Hs, GO biological process

Members (13):
ATF3, CASP8, FADD, MIR221, MIR222, PARK7, PRNP, SPI1, TNFRSF10A, TNFRSF10B, TNFSF10, TRADD, ZDHHC3

Set: GOBP_TRAIL_ACTIVATED_APOPTOTIC_SIGNALING_PATHWAY
TRAIL-activated apoptotic signaling pathway
Exact source: GO:0036462
